Organism: Homo sapiens
Source: Harmonizome dataset GO Biological Process Annotations 2023
Set type: biological process
Association: gene-biological process associations from curated gene annotations
Measurement: association by literature curation

Genes (39):
- ARID5B (AT-rich interaction domain 5B)
- ATP7A (ATPase copper transporting alpha)
- CD44 (CD44 molecule (IN blood group))
- CHI3L1 (chitinase 3 like 1)
- COL11A2 (collagen type XI alpha 2 chain)
- COL2A1 (collagen type II alpha 1 chain)
- CREB3L2 (cAMP responsive element binding protein 3 like 2)
- DDRGK1 (DDRGK domain containing 1)
- DYRK1B (dual specificity tyrosine phosphorylation regulated kinase 1B)
- GDF2 (growth differentiation factor 2)
- GHRL (ghrelin and obestatin prepropeptide)
- HES5 (hes family bHLH transcription factor 5)
- HOXD3 (homeobox D3)
- HYAL1 (hyaluronidase 1)
- HYAL2 (hyaluronidase 2)
- IL17F (interleukin 17F)
- ITGB8 (integrin subunit beta 8)
- LRP5 (LDL receptor related protein 5)
- NAMPT (nicotinamide phosphoribosyltransferase)
- PGRMC2 (progesterone receptor membrane component 2)
- PKD1 (polycystin 1, transient receptor potential channel interacting)
- RORC (RAR related orphan receptor C)
- SCX (scleraxis bHLH transcription factor)
- SH3PXD2B (SH3 and PX domains 2B)
- SLC39A13 (solute carrier family 39 member 13)
- SNORC (secondary ossification center associated regulator of chondrocyte maturation)
- SOX5 (SRY-box transcription factor 5)
- SOX6 (SRY-box transcription factor 6)
- SOX8 (SRY-box transcription factor 8)
- SOX9 (SRY-box transcription factor 9)
- SPAM1 (sperm adhesion molecule 1)
- SPTLC2 (serine palmitoyltransferase long chain base subunit 2)
- SULF1 (sulfatase 1)
- SULF2 (sulfatase 2)
- TRIP11 (thyroid hormone receptor interactor 11)
- VPS13B (vacuolar protein sorting 13 homolog B)
- XBP1 (X-box binding protein 1)
- ZBTB16 (zinc finger and BTB domain containing 16)
- ZNF516 (zinc finger protein 516)

Gene set: connective tissue development
The progression of a connective tissue over time, from its formation to the mature structure. (Gene Ontology, GO_0061448)
Link: http://amigo.geneontology.org/amigo/term/GO_0061448
